Relations of Homo sapiens CCDC186 in MSigDB transcription factor motif sets, through Pathway Commons

CCDC186 has its expression controlled by E4F1; GFI1; LEF1; NFE2L2; REPIN1; SP1; TFAP4; YY1.